# negative regulation of toll-like receptor 9 signaling pathway

Organism: Mus musculus
Source: Gene Ontology annotations
Aspect: biological process
Evidence codes: IBA biological aspect of ancestor; IEA electronic annotation; IMP mutant phenotype; ISO sequence orthology

Any process that stops, prevents, or reduces the frequency, rate, or extent of toll-like receptor 9 signaling pathway.

Genes annotated directly (6):
- Gramd4 (GRAM domain containing 4): involved in, IMP PMID:25917084; IBA
- Pld3 (phospholipase D family member 3): involved in, IMP PMID:30111894; IEA; ISO
- Pld4 (phospholipase D family member 4): involved in, ISO
- Ppt1 (palmitoyl-protein thioesterase 1): involved in, ISO
- Ptprs (protein tyrosine phosphatase receptor type S): involved in, IEA; ISO
- Rab7b (RAB7B, member RAS oncogene family): involved in, IMP PMID:19587007

Identifier: GO:0034164
Synonyms: negative regulation of TLR9 signaling pathway; negative regulation of toll-like receptor 9 signalling pathway
Parent terms: is a regulation of toll-like receptor 9 signaling pathway; is a negative regulation of cytoplasmic pattern recognition receptor signaling pathway
Regulates: negatively regulates toll-like receptor 9 signaling pathway
